# MP_ABSENT_ENDOCOCHLEAR_POTENTIAL

Organism: Mus musculus
Source: MSigDB 2026.2.Mm, Mammalian Phenotype Ontology

absence of the electrical potential difference between the endolymphatic and perilymphatic compartments of the cochlea, indicating a primary defect in fluid homeostasis of the inner ear

Members (7):
Atp6v0a4 Foxi1 Gjb6 Kcnj10 Kit Scarb2 Slc26a4

Exact source: MP:0004410
